Gene list: PMC7136968-EMMM-12-e11466-s004.xlsx-GeneSets-Tumor Up - Breast Cancer Stroma - GSE26910
Species: Homo sapiens
Database: Enrichr library Rummagene signatures
Study: PMC7136968, GSE26910
Set type: gene sets mined from supplementary tables of open-access papers
Resource: https://rummagene.com/

Labelled up (395):
CD300LF, CHST11, GALNT6, TMEM45A, HAVCR2, TOR1AIP1, ALOX5AP, RSAD2, CLTB, VAMP8, COMP, MSRB3, ERAP1, ITGAV, JPT1, PHPT1, CCPG1, GNG5B, SRD5A1, DEPDC7, ALAD, CCL8, ARSA, MYO1E, MMP1,
SIGLEC10, COL12A1, PLXDC2, IDH2, GLMP, TREM2, TRAPPC5, PFN1, DPP3, WNT5A, DOK5, H4C2, LEF1, SFRP2, S100A11, FBXO32, FARP1, ITGBL1, PYHIN1, MAL2, VDR, H4C5, CERS6, CXCR4, COL8A1,
ADAMTS17, NSD3, STC2, DSC2, TPM1, GLIS2, DACT3, SULF1, SYNDIG1, H4C16, SLC38A5, CYBB, CXCL10, OLR1, H4C11, SGCD, TAFA5, CALR, SIGLEC16, COPZ1, RASGRF2, HPSE, CERCAM, LAMP2, ASCL2,
RFLNA, SERTAD4, SAR1A, CILP2, PKM, RARRES2, SWI5, SACK1D, HK2, TIMP3, ACTA2, FN1, PDGFC, STAT1, EPSTI1, POGLUT2, SMYD3, ACOT7, RASGEF1A, GPC1, GNPNAT1, ALDH1L2, DMAC2L, SUGCT, TRIM59,
FICD, TAGLN, CD53, P4HA3, NRIP3, DAP, SLC12A8, CCL11, CALM3, NUDT21, RABGAP1L, ERBB3, PDZD11, CCR5, ADTRP, PIGP, IFI30, GOLM1, RIN2, CX3CR1, GPC6, HS3ST3A1, AEBP1, NEXN, UBE2QL1,
CAPG, COL5A1, CCDC167, ARSI, SEMA3C, CCL13, CDH11, CTSB, SLC41A2, UBE2G1, LY86, RAP2B, RUNX1, LAMP5, VPS25, UQCC2, MMP11, GAL3ST4, CLEC7A, MMP13, TGFB3, FHOD3, MYL9, TRPA1, FMNL3,
MUC1, HAPSTR1, EFCAB11, COX6B1, NKX3-2, TPGS2, GNG5, PRDX4, MPZL1, PPP1R13L, H4C13, ACTN1, KDELR2, C3AR1, SDC1, MICAL2, EIF4E2, PTTG1, XYLT1, FCGR3B, MNDA, PTGS1, BGN, SLC1A3, MARVELD1,
RNASE6, MTCH2, CMPK2, ZNF469, MIF, DUSP4, TP53RK, LMO7, CD84, BOK, DDAH1, PXDN, VMO1, DYRK2, SLC16A10, SNX30, H4C8, CLEC5A, PTBP3, FBXL22, MMP9, MRPL44, CDCP1, H4C14, H4C3,
PCDH7, EVC, COL11A1, TEX11, TMEM52B, PTTG3P, SELENOM, F2RL1, SHISA2, RABAC1, LSM10, ACTR3, ENPP1, GPR68, H4C15, PLPP4, PPIB, ITGA11, LOXL1, COL1A1, FZD2, UCHL1, C1QTNF6, INF2, CDKN2B,
PLAUR, H4C1, ST6GAL2, FCGBP, ANTXR1, CHPF, C1QTNF3, FCGR3A, MATN3, ITGB5, CCN4, FAM110C, DACT1, GALNT1, TIAM2, GXYLT2, CTSD, CAPZB, SALL4, H4C4, PDXK, SMCO4, SPP1, FNDC1, CADM1,
CXCL16, FZD1, SLC31A2, GRN, MYO1D, WT1, LPAR5, SORL1, TMED3, SULF2, RAB18, SUB1, SAR1B, LRRC15, H4C6, COL8A2, GLIPR1, COPS8, CDC42EP3, VASH1, KDELR3, SLITRK4, WWC1, RGS10, NINJ2,
BHLHE41, GPX1, LGALS1, UBFD1, PCLAF, H4C9, SCUBE2, ENC1, PALLD, SIGLEC11, SCCPDH, PDLIM5, VCAN, OAS2, ST14, SASH3, PMEPA1, RAB31, COPZ2, MYO5B, RAP2C, MFAP2, NUDT18, DNM3, SLC6A6,
CD24, KANK4, TBC1D2, EPPK1, UNC5B, LRRC59, ST6GALNAC5, COL10A1, BTD, NAGA, ANKH, TNFSF4, RUNX2, PHLDA2, GALNT10, CDKN2A, COQ4, TAF10, EIF5, KRT19, PLEK2, CORIN, CHURC1-FNTB, GPR155, H4C12,
PDLIM7, NAAA, ATP6V1D, CYP26A1, PTTG2, ADGRE1, SIX4, ZNF668, KIAA1549L, SUSD6, CYP1B1, BPGM, TMEM160, ASPN, PAIP2, NEFH, ADAMTS16, PILRB, KIAA1217, OTULINL, CEMIP, CTTN, CD86, PPIF, ST3GAL6,
FGF18, MIPEP, GPR137B, FNTB, SLC1A4, PPP1R3C, IL21R, ILDR2, ATP6V0B, NREP, FGFR2, HCFC1R1, ADORA3, FPR1, SLC31A1, SSR3, NRG1, ATOX1, EDIL3, DPYSL3, OST4, ZMAT3, GLIPR2, ARMC10, ANKRD22,
LRFN3, GRP, SLC24A2, SPON1, NNMT, KIF26B, HSD17B6, PIK3AP1, NLRC3, NDUFA11, GJB2, IL1B, MYH9, EPYC, CD164, LAT2, CLDN1, SPHK1, CELF1, INHBA
